CARF (calcium responsive transcription factor)
Homo sapiens, ChEA3 tissue library, adipose

Content: genes co-expressed with the factor in samples of this tissue

Co-expressed genes (300):
CCDC66, KIAA1143, MYSM1, BBIP1, SLF2, RFX3, CRYZL1, ARID4A, SPRY3, CEP95, ALG13, TMEM168, U2SURP, PTGR3, RGPD6, CWC22, LINS1, ZDHHC17, MED28, PNISR, DMTF1, POLK, TRIM33, ZDHHC21, AC024560.3,
ITSN2, DDX17, XRN1, RAB11FIP1P1, OGT, ZNF767P, MAP3K2, NPHP1, RNPC3, IRAK4, ABCA5, FNBP4, SENP7, ELK4, CPSF6, KDM7A, ANGEL2, DMAC2L, ZNF441, TASOR, ZNF33A, RP11-568K15.1, MBTD1, ZMYM6, AGO4,
SENP6, N4BP2L2, ZBTB44, ZNF721, ZKSCAN8, CEP126, RUFY2, PIKFYVE, CCDC186, KDM3A, CCDC39, PCMTD1, DYNC2LI1, OGA, NKTR, ICE2, PKN2, TENM1, PPHLN1, ZNF224, ZSCAN12, KANSL1L, ZMAT1, HEATR5B, RAD50,
BKGD, HPS4, RBM26, ATOSA, ZNF169, ZNF84, DGKE, MFSD8, UACA, FIGN, ALG10B, RNF20, CCNT2, RABGAP1L, ZC3H11A, ATG14, PUS10, MTX3, RP11-632K20.7, DPP8, FHIP2A, GSAP, SESTD1, KRIT1, ZNF736,
ZNF326, NR2C2, CASP8, ZRANB2, CEP57, POLI, LVRN, FOXN2, DCK, HECA, SCAF11, CEP120, PEX1, MIS18BP1, COL25A1, RB1CC1, TTC14, MKLN1, KLHL24, UBR3, ARPP19, ZXDA, RELCH, TRMT10B, BLZF1,
CAPN7, DICER1, SANBR, SEPSECS, PRKAR1A, THUMPD1, TMEM106B, SF3B1, TARBP1, NPHP3, AKAP11, PIK3C2A, FOXJ3, ZBTB10, CEP162, RCOR3, SP140L, VPS4B, KLHDC1, PJA2, ZNF24, ZNF680, AGTPBP1, PTAR1, DLG1,
FPGT-TNNI3K, ZNF621, GHR, ARHGAP29, NSD3, SRSF11, TENT2, CREBRF, ZNF514, PYROXD1, RNF180, YTHDC2, PDS5B, FBXO3, UBA5, ZNF354C, ZNF107, CYP2R1, ATF2, ZFP14, KTN1, FAR1, SLC35A3, CENPC, SCAI,
ZNF493, ZNF136, CD46, TRMT13, CD2AP, BTAF1, CEP44, NR2C1, ENOSF1, SGK3, BTBD8, PRP4K, MASP2, FBXL4, DNAJB14, PLEKHH2, ZNF292, RAB33B, SETD7, DENND11, SLK, WDR73, TTC3, GPBP1L1, NDUFAF6,
RBM25, AGBL3, ZNF704, MSH5, SP1, DPY19L2P1, PER3, GOLGA4, ZNF280D, LYST, KLF3, UBXN7, AC013461.1, NUBPL, USP48, CEP68, CLASP2, MARCHF6, CCDC14, PROX2, UFL1, SNX29P2, SH3D19, OXR1, CNTNAP3B,
ZNF431, EPS8, LIPT1, SMAD4, FCHO2, DDR2, TACC1, DZIP3, LCN15, GPR155, MON2, DCUN1D4, PCYOX1, SLAIN2, CILK1, MRTFB, CADM2, BCLAF1, EPS15, CTD-2245F17.3, PPM1A, CPAP, BNIP2, THAP6, RP11-454L9.2,
ZNF75D, ZBTB40, METTL14, ZNF160, ZNF507, SNTB2, EIF4EBP2, MSS51, CCDC191, CRLF3, PDE6C, SUZ12, ITGA1, USP37, RESF1, HCFC2, HYCC2, WSB1, TIA1, REV1, ZNF655, MKRN1, RIMKLB, PELI2, RSBN1L,
LUC7L2, CRBN, STX7, ZMYM5, RNF170, NTRK2, TEAD1, EPB41L2, NAA16, ATG2B, ZNF662, LIFR, NHLRC3, RNF38, SLC25A40, COBLL1, SNRNP48, TUBE1, WDR26, NR3C1, CCDC50, SMC5, RP11-382A20.3, SPAG9, ABCA10
